# Gorlin-Chaudhry-Moss syndrome

Organism: Homo sapiens
Source: Orphanet rare diseases and associated genes

Gorlin-Chaudhry-Moss (GCM) syndrome is a multiple congenital anomaly syndrome characterized by craniofacial dysostosis, facial dysmorphism, conductive hearing loss, generalized hypertrichosis, and extremity, ocular and dental anomalies.

Associated genes (1):
- SLC25A24 (solute carrier family 25 member 24): disease-causing germline mutation(s), PMID:29100093

Identifier: ORPHA:2095
Parent terms: is a Fontaine progeroid syndrome
